CDT1 (Homo sapiens): relations recorded in curated interaction databases

CDT1 interacts with ANAPC5 (BioGRID) [PMID 18162579]; ANAPC7 (BioGRID) [PMID 18162579]; ANKHD1 (IntAct/BioGRID) [PMID 26496610]; BAZ1B (BioGRID) [PMID 18162579]; BZW1 (IntAct/BioGRID) [PMID 26496610]; CCNA1 (IntAct/BioGRID) [PMID 14993212, 15004027, 15138268, 31160578]; CCNA2 (IntAct/BioGRID) [PMID 14993212, 18184650, 26186194, 26496610, 28514442, 31160578 and 1 more]; CCNB1 (BioGRID) [PMID 14993212]; CCNE1 (BioGRID) [PMID 15004027]; CCNF (BioGRID) [PMID 33729478, 36114006]; CDC20 (BioGRID) [PMID 18162579]; CDC23 (BioGRID) [PMID 18162579]; CDC5L (BIND/IntAct/BioGRID/HPRD) [PMID 15232106]; CDC6 (BIND/IntAct/BioGRID) [PMID 14672932, 15232106, 18162579, 25990725, 34599168]; CDK1 (IntAct/BioGRID/HPRD) [PMID 14993212, 26186194, 28514442, 31160578]; CDK2 (IntAct/BioGRID/HPRD) [PMID 14993212, 15004027, 15855168, 23455922, 26496610, 31160578]; CDK3 (IntAct/BioGRID) [PMID 26186194, 28514442, 33961781]; CDK4 (BioGRID) [PMID 15004027]; CKS1B (IntAct/BioGRID) [PMID 28514442, 33961781]; CKS2 (IntAct/BioGRID) [PMID 28514442, 33961781]; COPS5 (BioGRID) [PMID 17079684]; CUL1 (BioGRID) [PMID 12840033, 30018425]; CUL4A (BioGRID) [PMID 14578910, 15448697, 17079684, 36688959]; CUL4B (BioGRID) [PMID 14578910]; DDB1 (BIND/BioGRID) [PMID 15448697, 22451935].
CDT1 interacts with DDB2 (BioGRID) [PMID 15448697]; DGCR8 (BioGRID) [PMID 22939629]; DTL (BioGRID) [PMID 21930785, 24906324, 26272819, 30623174]; EP300 (BioGRID) [PMID 19276081]; EZH2 (BioGRID) [PMID 27634302]; FAF1 (BioGRID) [PMID 26842564]; FBXO31 (BioGRID) [PMID 24828503]; FBXO38 (BioGRID) [PMID 30804394]; FOXO3 (BioGRID) [PMID 22451935]; FZR1 (BioGRID) [PMID 18162579, 33306668]; GMNN (BIND/IntAct/DIP/BioGRID/HPRD) [PMID 11125146, 14578910, 14993212, 15138268, 15232106, 15257290 and 18 more]; GRWD1 (BioGRID) [PMID 18162579, 25990725]; HDAC11 (BioGRID) [PMID 19276081, 20980834]; HECTD1 (BioGRID) [PMID 33711283]; HECW2 (BioGRID) [PMID 24163370]; KAT2B (BioGRID) [PMID 19276081]; KAT7 (BioGRID) [PMID 18832067, 20980834]; KPNA2 (BioGRID) [PMID 18162579]; KPNB1 (BioGRID) [PMID 18162579]; MAPK14 (BioGRID) [PMID 21930785]; MAPK9 (BioGRID) [PMID 21930785]; MCM2 (BioGRID) [PMID 21930785, 34599168]; MCM4 (BioGRID) [PMID 18162579]; MCM6 (IntAct/BioGRID/HPRD) [PMID 12192004, 18162579, 18184650, 20202939, 21099365, 22140117 and 1 more]; MCM7 (BioGRID) [PMID 25990725].
CDT1 interacts with MKRN2 (BioGRID) [PMID 32460013]; NDC80 (IntAct/DIP) [PMID 22581055]; NPM1 (BioGRID) [PMID 18162579]; NUF2 (IntAct/DIP) [PMID 22581055]; ORC1 (BIND/IntAct/BioGRID/HPRD) [PMID 15232106]; ORC2 (BIND/IntAct/BioGRID/HPRD) [PMID 15232106, 34599168]; ORC6 (IntAct/DIP) [PMID 22581055]; PCNA (IntAct/BioGRID) [PMID 16362051, 16407242, 16407252, 16482215, 16861906, 18162579 and 6 more]; RARA (BioGRID) [PMID 18162579]; RPS27A (HPRD) [PMID 16407252]; SKP1 (BioGRID) [PMID 31160578]; SKP2 (IntAct/BioGRID/HPRD) [PMID 12840033, 14993212, 15004027, 15855168, 18162579, 26496610 and 1 more]; SLAIN2 (IntAct/BioGRID) [PMID 26496610]; SMARCA5 (BioGRID) [PMID 18162579, 21937426]; SPOP (BioGRID) [PMID 34599168]; TFDP1 (IntAct/BioGRID) [PMID 26496610]; TIMM13 (IntAct/BioGRID) [PMID 26496610]; TIMM8A (IntAct/BioGRID) [PMID 26496610]; TOP1 (BioGRID) [PMID 18162579]; TOP2A (BioGRID) [PMID 18162579]; TP63 (BioGRID) [PMID 20308539]; TP73 (BioGRID) [PMID 20308539]; TRAPPC13 (IntAct/BioGRID) [PMID 26496610]; TRIP4 (IntAct/BioGRID) [PMID 26496610]; UBA52 (HPRD) [PMID 16407252].
CDT1 interacts with UBB (HPRD) [PMID 16407252]; UBC (HPRD) [PMID 16407252]; USP37 (BioGRID) [PMID 27296872, 33898105]; XPO1 (BioGRID) [PMID 26673895].
CDT1 is in a complex with CUL4A (CORUM) [PMID 15448697]; DDB1 (CORUM) [PMID 15448697]; GMNN (IntAct/CORUM) [PMID 14681455, 19906994, 24064211, 29243212]; MCIDAS (CORUM) [PMID 24064211]; RBX1 (CORUM) [PMID 15448697].